Organism: Homo sapiens
Source: Harmonizome
curated annotations of genes with biological processes

ISYNA1 (inositol biosynthetic process; The chemical reactions and pathways resulting in the formation of inositol, 1,2,3,4,5,6-cyclohexanehexol, a growth factor for animals and microorganisms. (Gene Ontology, GO_0006021))
ANKRD27, PRRT2 (negative regulation of vesicle fusion; Any process that stops, prevents, or reduces the frequency, rate or extent of vesicle fusion. (Gene Ontology, GO_0031339))
GATA3, HPN, PAX8, SLCO1C1 (regulation of thyroid hormone generation; Any process that modulates the frequency, rate or extent of thyroid hormone generation. (Gene Ontology, GO_2000609))
RIPK1 (ripoptosome assembly; The aggregation, arrangement and bonding together of a set of components to form a ripoptosome, a protein complex whose formation can induce an extrinsic apoptotic signaling pathway or a necroptotic signaling pathway. The composition of this protein complex may depend on several factors including nature of the signal, cell type and more. (Gene Ontology, GO_0097343))
BMP4 (pulmonary artery endothelial tube morphogenesis; The process in which the anatomical structures of a tube are generated and organized from the pulmonary artery endothelium. An pulmonary artery endothelium is an epithelium that lines the pulmonary artery. (Gene Ontology, GO_0061155))
KCNQ1, PTGER3, SGK1, TFF2 (regulation of gastric acid secretion; Any process that modulates the rate frequency or extent of gastric secretion. Gastric secretion is the regulated release of gastric acid (hydrochloric acid) by parietal or oxyntic cells during digestion. (Gene Ontology, GO_0060453))
HSPA8 (slow axonal transport)
ARHGAP21, TBCCD1, UVRAG (maintenance of Golgi location; Any process in which the Golgi is maintained in a specific location within a cell and prevented from moving elsewhere. (Gene Ontology, GO_0051684))
FBN1, FBN2, LTBP1, NRROS (sequestering of TGFbeta in extracellular matrix; Confining TGFbeta to the extracellular matrix (ECM) such that it is separated from other components of the signaling pathway, including its cell surface receptor. TGFbeta is secreted as part of a latent complex that is targeted to the extracellular matrix through latent-TGFbeta-binding protein (LTBP)-mediated association with matrix proteins. (Gene Ontology, GO_0035583))
DPH1, DPH2, DPH3, DPH5, DPH6, DPH7 (peptidyl-diphthamide biosynthetic process from peptidyl-histidine; The modification of peptidyl-histidine to 2'-(3-carboxamido-3-(trimethylammonio)propyl)-L-histidine, known as diphthamide, found in translation elongation factor EF-2. The process occurs in eukaryotes and archaea but not eubacteria. (Gene Ontology, GO_0017183))
ABCA2, ARV1, NUS1P3 (regulation of intracellular sterol transport; Any process that modulates the frequency, rate or extent of the directed movement of sterols within cells. (Gene Ontology, GO_0032380))
FOXO3, MYOG (regulation of muscle atrophy; Any process that modulates the frequency, rate or extent of muscle atrophy. (Gene Ontology, GO_0014735))
IDI1, IDI2, MVD, MVK, PMVK (isopentenyl diphosphate biosynthetic process; The chemical reactions and pathways resulting in the formation of isopentenyl diphosphate, an isomer of dimethylallyl diphosphate and the key precursor of all isoprenoids. (Gene Ontology, GO_0009240))
AMBRA1, PINK1 (regulation of free ubiquitin chain polymerization)
KIF19 (plus-end specific microtubule depolymerization; The removal of tubulin heterodimers from the plus end of a microtubule. (Gene Ontology, GO_0070462))
MGST1 (cellular response to lipid hydroperoxide; Any process that results in a change in state or activity of a cell (in terms of movement, secretion, enzyme production, gene expression, etc.) as a result of a lipid hydroperoxide stimulus. Lipid hydroperoxide is the highly reactive primary oxygenated products of polyunsaturated fatty acids. (Gene Ontology, GO_0071449))
MYC (fibroblast apoptotic process; Any apoptotic process in a fibroblast, a connective tissue cell which secretes an extracellular matrix rich in collagen and other macromolecules. (Gene Ontology, GO_0044346))
EDEM1, EDEM2, TSHR (response to glycoprotein)
CD81 (positive regulation of 1-phosphatidylinositol 4-kinase activity; Any process that activates or increases the activity of 1-phosphatidylinositol 4-kinase. (Gene Ontology, GO_0043128))
PARK7 (guanine deglycation, methylglyoxal removal)
AIMP2 (positive regulation of aminoacyl-tRNA ligase activity)
DHFR2, DTYMK, TK1 (pyrimidine deoxyribonucleoside biosynthetic process; The chemical reactions and pathways resulting in the formation of any one of a family of organic molecules consisting of a pyrimidine base covalently bonded to a sugar deoxyribose (a deoxyribonucleoside). (Gene Ontology, GO_0046126))
DERA (deoxyribonucleoside catabolic process; The chemical reactions and pathways resulting in the breakdown of any one of a family of organic molecules consisting of a purine or pyrimidine base covalently bonded to a sugar deoxyribose (a deoxyribonucleoside). (Gene Ontology, GO_0046121))
GPER1, SETD3 (regulation of uterine smooth muscle contraction; Any process that modulates the frequency, rate or extent of uterine smooth muscle contraction. (Gene Ontology, GO_0070472))
CD14, TLR1, TLR2 (response to triacyl bacterial lipopeptide; Any process that results in a change in state or activity of a cell or an organism (in terms of movement, secretion, enzyme production, gene expression, etc.) as a result of a triacylated bacterial lipopeptide stimulus. (Gene Ontology, GO_0071725))
SLC38A2 (nor-spermidine metabolic process; The chemical reactions and pathways involving nor-spermidine, a compound related to spermidine, N-(3-aminopropyl)-1,4-diaminobutane. (Gene Ontology, GO_0046204))
SHARPIN, SLAMF1, TNFAIP3, TREM2 (regulation of CD40 signaling pathway; Any process that modulates the frequency, rate or extent of signaling via the CD40 signaling pathway. (Gene Ontology, GO_2000348))
CITED1, JAK3 (response to interleukin-2; Any process that results in a change in state or activity of a cell or an organism (in terms of movement, secretion, enzyme production, gene expression, etc.) as a result of an interleukin-2 stimulus. (Gene Ontology, GO_0070669))
CDS1, CDS2, TAMM41 (CDP-diacylglycerol biosynthetic process; The chemical reactions and pathways resulting in the formation of CDP-diacylglycerol, CDP-1,2-diacylglycerol, a substance composed of diacylglycerol in glycosidic linkage with cytidine diphosphate. (Gene Ontology, GO_0016024))
POU4F2, TUBB3, UNC5C (dorsal root ganglion development)

Collection: GO Biological Process Annotations 2023
